Prrc2b
Mus musculus, miEAA, miRTarBase mature

microRNAs (10):
mmu-miR-149-5p, mmu-miR-466k, mmu-miR-340-5p, mmu-miR-466i-5p, mmu-miR-134-5p, mmu-miR-466l-5p, mmu-miR-466d-5p, mmu-miR-9-5p, mmu-miR-758-3p, mmu-miR-541-5p
